Organism: Bos taurus
Source: Gene Ontology annotations
Aspect: molecular function
Evidence codes: IBA biological aspect of ancestor; IEA electronic annotation; ISS sequence or structural similarity

Genes annotated directly (3):
- SLC22A6 (solute carrier family 22 member 6): enables, IEA; ISS
- UCP2 (uncoupling protein 2): enables, ISS; IEA
- SLC35D1 (solute carrier family 35 member D1): enables, IBA; IEA

Genes annotated directly: enables, IBA (7):
SLC25A42 SLC35C1 SLC35D3 SLC35E2 SLC35E3 SLC35E4 SLC35H1

Genes annotated directly: enables, IEA (23):
LOC518911, SLC19A1, SLC1A5, SLC22A8, SLC25A15, SLC35A1, SLC47A1, SLC47A2, SLC6A4, SLC7A9, SLC9A1, SLC9A2, SLC9A3, SLC9A4, SLC9A5, SLC9A6, SLC9A7, SLC9A8, SLC9A9, SLC9B1, SLC9B2, SLC9C1, SLC9D1

Further genes annotated to more specific terms (66):
A0A3Q1ME66 A0AAA9TVX6 CHP1 CLCN3 CLCN7 LETM1 LOC530689 SLC11A1 SLC17A6 SLC17A7 SLC18A2 SLC18A3 SLC22A11 SLC24A1 SLC24A2 SLC24A3 SLC24A4 SLC24A5 SLC25A1 SLC25A11 SLC25A12 SLC25A13 SLC25A14 SLC25A24 SLC25A25
SLC25A26 SLC25A29 SLC25A31 SLC25A4 SLC25A41 SLC25A5 SLC25A6 SLC26A11 SLC26A2 SLC26A3 SLC26A4 SLC26A5 SLC26A7 SLC26A8 SLC30A1 SLC30A10 SLC30A2 SLC30A3 SLC30A4 SLC30A8 SLC32A1 SLC37A1 SLC37A2 SLC37A4 SLC38A5
SLC41A1 SLC4A1 SLC4A10 SLC4A11 SLC4A2 SLC4A3 SLC4A4 SLC4A5 SLC4A7 SLC4A8 SLC4A9 SLC7A11 SLC7A6 SLC8A1 SLC8A2 SLC8A3

GO term: antiporter activity
Enables the active transport of a solute across a membrane by a mechanism whereby two or more species are transported in opposite directions in a tightly coupled process not directly linked to a form of energy other than chemiosmotic energy. The reaction is: solute A(out) + solute B(in) = solute A(in) + solute B(out).
Identifier: GO:0015297
Synonyms: countertransporter activity; exchange transporter activity; solute:solute antiporter activity
Parent terms: is a secondary active transmembrane transporter activity
Child terms with annotated genes: acetylcholine:proton antiporter activity (1); solute:inorganic anion antiporter activity (30); ATP:ADP antiporter activity (5); folate:monoatomic anion antiporter activity (1); monoamine:proton antiporter activity (2); cystine:glutamate antiporter activity (1); oxoglutarate:malate antiporter activity (1); citrate:succinate antiporter activity (1); arginine:ornithine antiporter activity (1); azole:proton antiporter activity (1); L-lysine:L-arginine antiporter activity (2); metal cation:monoatomic cation antiporter activity (38); bicarbonate:monoatomic anion antiporter activity (13); amino acid:monoatomic cation antiporter activity (4); polyspecific organic cation:proton antiporter activity (2); S-adenosyl-L-methionine:S-adenosyl-L-homocysteine antiporter activity (1); broad specificity neutral L-amino acid:basic L-amino acid antiporter activity (1)
